Organism: Xenopus laevis
Source: Gene Ontology annotations
Aspect: biological process
Evidence codes: IEA electronic annotation; ISS sequence or structural similarity

Genes annotated directly (3):
- pacsin1.S (protein kinase C and casein kinase substrate in neurons 1 S homeolog): acts upstream of or within, IEA
- pacsin2.S (protein kinase C and casein kinase substrate in neurons 2 S homeolog): acts upstream of or within, IEA
- snx33.S (sorting nexin 33 S homeolog): acts upstream of or within, ISS

GO term: plasma membrane tubulation
A membrane tubulation process occurring in a plasma membrane.
Identifier: GO:0097320
Parent terms: is a plasma membrane organization
